Disease: gestational trophoblastic neoplasm
Species: Rattus norvegicus
Database: Rat Genome Database disease ontology annotations
Description: A group of diseases arising from pregnancy that are commonly associated with hyperplasia of trophoblasts (TROPHOBLAST) and markedly elevated human CHORIONIC GONADOTROPIN. They include HYDATIDIFORM MOLE, invasive mole (HYDATIDIFORM MOLE, INVASIVE), placental-site trophoblastic tumor (TROPHOBLASTIC TUMOR, PLACENTAL SITE), and CHORIOCARCINOMA. These neoplasms have varying propensities for invasion and spread.
Identifier: DOID:3590
Synonyms: gestational trophoblastic disease; gestational trophoblastic diseases; gestational trophoblastic neoplasia; gestational trophoblastic neoplasms
Parent terms: is a endometrial cancer; is a trophoblastic neoplasm
Child terms with annotated genes: Hydatidiform Mole (9)
Evidence codes: ISO sequence orthology

Genes annotated directly (1):
- Pou5f1 (POU class 5 homeobox 1): ISO from CTD PMID:18440631

Further genes annotated to more specific terms (9):
Cga, Eftud2, Khdc3, Mei1, Mlh1, Mmp2, Msh2, Pdgfrb, Top6bl
